Organism: Xenopus tropicalis
Source: Alliance of Genome Resources disease annotations
Evidence codes: IEA electronic annotation

Associated genes (1):
- gaa (alpha glucosidase): implicated via orthology, IEA based on GAA (Hsa), Gaa (Mmu), gaa (Dre)

Disease: glycogen storage disease II
A glycogen storage disease characterized by cardiomyopathy and muscular hypotonia are the cardinal features.
Identifier: DOID:2752
Synonyms: acid alpha-glucosidase deficiency; acid maltase deficiencies; acid maltase deficiency; acid maltase deficiency disease; Adult Glycogen Storage Disease Type II; alpha-1,4-glucosidase deficiencies
Parent terms: is a autosomal recessive disease; is a glycogen storage disease; is a Lysosomal Storage Diseases, Nervous System
